# lysine N-methyltransferase activity

Organism: Macaca mulatta
Source: Gene Ontology annotations
Aspect: molecular function
Evidence codes: IEA electronic annotation

Catalysis of the transfer of a methyl group from S-adenosyl-L-methionine to the epsilon-amino group of a lysine residue.

Genes annotated directly (1):
- CSKMT (citrate synthase lysine methyltransferase): enables, IEA

Further genes annotated to more specific terms (56):
- ANTKMT (adenine nucleotide translocase lysine methyltransferase)
- ASH1L (ASH1 like histone lysine methyltransferase)
- ATPSCKMT (ATP synthase c subunit lysine N-methyltransferase)
- CAMKMT (calmodulin-lysine N-methyltransferase)
- DOT1L (DOT1 like histone lysine methyltransferase)
- EEF1AKMT1 (EEF1A lysine methyltransferase 1)
- EEF1AKMT2 (EEF1A lysine methyltransferase 2)
- EEF1AKMT3 (EEF1A lysine methyltransferase 3)
- EEF2KMT (eukaryotic elongation factor 2 lysine methyltransferase)
- EHMT1 (euchromatic histone lysine methyltransferase 1)
- EHMT2 (euchromatic histone lysine methyltransferase 2)
- ETFBKMT (electron transfer flavoprotein subunit beta lysine methyltransferase)
- EZH1 (enhancer of zeste 1 polycomb repressive complex 2 subunit)
- EZH2 (enhancer of zeste 2 polycomb repressive complex 2 subunit)
- HEMK2 (HemK methyltransferase 2, ETF1 glutamine and histone H4 lysine)
- JARID2 (jumonji and AT-rich interaction domain containing 2)
- KMT2A (lysine methyltransferase 2A)
- KMT2B (lysine methyltransferase 2B)
- KMT2C (lysine methyltransferase 2C)
- KMT2D (lysine methyltransferase 2D)
- KMT5A (lysine methyltransferase 5A)
- KMT5B (lysine methyltransferase 5B)
- KMT5C (lysine methyltransferase 5C)
- METTL13 (methyltransferase 13, eEF1A N-terminus and K55)
- METTL21A (methyltransferase 21A, HSPA lysine)
- METTL21C (methyltransferase 21C, AARS1 lysine)
- METTL22 (methyltransferase 22, Kin17 lysine)
- NSD1 (nuclear receptor binding SET domain protein 1)
- NSD2 (nuclear receptor binding SET domain protein 2)
- NSD3 (nuclear receptor binding SET domain protein 3)
- PRDM16 (PR/SET domain 16)
- PRDM2 (PR/SET domain 2)
- PRDM6 (PR/SET domain 6)
- PRDM8 (PR/SET domain 8)
- PRDM9 (PR/SET domain 9)
- SETBP1 (SET binding protein 1)
- SETD1A (SET domain containing 1A, histone lysine methyltransferase)
- SETD1B (SET domain containing 1B, histone lysine methyltransferase)
- SETD2 (SET domain containing 2, histone lysine methyltransferase)
- SETD3 (SET domain containing 3, actin N3(tau)-histidine methyltransferase)
- SETD4 (SET domain containing 4)
- SETD5 (SET domain containing 5)
- SETD6 (SET domain containing 6, protein lysine methyltransferase)
- SETD7 (SET domain containing 7, histone lysine methyltransferase)
- SETDB1 (SET domain bifurcated histone lysine methyltransferase 1)
- SETDB2 (SET domain bifurcated histone lysine methyltransferase 2)
- SETMAR (SET domain and mariner transposase fusion gene)
- SMYD1 (SET and MYND domain containing 1)
- SMYD2 (SET and MYND domain containing 2)
- SMYD3 (SET and MYND domain containing 3)
- SMYD4 (SET and MYND domain containing 4)
- SMYD5 (SMYD family member 5)
- SUV39H1 (SUV39H1 histone lysine methyltransferase)
- SUV39H2 (SUV39H2 histone lysine methyltransferase)
- TP53BP1 (tumor protein p53 binding protein 1)
- VCPKMT (valosin containing protein lysine methyltransferase)

Identifier: GO:0016278
Parent terms: is a N-methyltransferase activity; is a S-adenosylmethionine-dependent methyltransferase activity
Child terms with annotated genes: protein-lysine N-methyltransferase activity (57)
